Cell type: Pan-macrophage, Bone
Species: Mus musculus
Database: CellMarker 2.0
Papers: Erythromyeloid progenitors give rise to a population of osteoclasts that contribute to bone homeostasis and repair. Nature cell biology 2020 (PMID 31907410)
Tissue: Bone
Condition: normal

Marker genes (2):
- Adgre1 (adhesion G protein-coupled receptor E1): experiment (PMID 31907410)
- Aif1 (allograft inflammatory factor 1): experiment (PMID 31907410)
